GO term: regulation of proteasome assembly
Species: Danio rerio
Database: Gene Ontology annotations
Description: Any process that modulates the rate, frequency, or extent of the aggregation, arrangement and bonding together of a mature, active proteasome complex.
Identifier: GO:0090364
Parent terms: is a regulation of protein-containing complex assembly
Regulates: regulates proteasome assembly
Aspect: biological process
Evidence codes: IBA biological aspect of ancestor; IEA electronic annotation

Genes annotated directly (1):
- ublcp1 (ubiquitin-like domain containing CTD phosphatase 1): involved in, IEA; IBA
